# MP_ROSTRAL_CAUDAL_AXIS_DUPLICATION

Organism: Mus musculus
Source: MSigDB 2026.2.Mm, Mammalian Phenotype Ontology

partial or complete duplication of rostral-caudal axis structures

Members (9):
- Nckap1 (NCK-associated protein 1)
- Apc (APC, WNT signaling pathway regulator)
- Plpp3 (phospholipid phosphatase 3)
- Zic3 (zinc finger protein of the cerebellum 3)
- Gdf3 (growth differentiation factor 3)
- Tcf7l1 (transcription factor 7 like 1 (T cell specific, HMG box))
- Axin1 (axin 1)
- Lhx1 (LIM homeobox protein 1)
- Ldb1 (LIM domain binding 1)

Exact source: MP:0012156
